# entry receptor-mediated virion attachment to host cell

Organism: Macaca mulatta
Source: Gene Ontology annotations
Aspect: biological process
Evidence codes: IEA electronic annotation

The process by which a virion attaches to a host cell by binding to a receptor on the host cell surface that mediates/triggers viral entry by endocytosis/pinocytosis or by inducing fusion/penetration.

Genes annotated directly (2):
- ACE2 (angiotensin converting enzyme 2): involved in, IEA
- TMPRSS2 (transmembrane serine protease 2): involved in, IEA

Identifier: GO:0098670
Synonyms: viral attachment to host entry receptor
Parent terms: is a receptor-mediated virion attachment to host cell
